Small Cerebellum MP:0000852
Mus musculus, Enrichr library MGI Mammalian Phenotype Level 4 2024

Set type: genes associated with a phenotype
Resource: http://www.informatics.jax.org/

Genes (86):
- Inpp5a (inositol polyphosphate-5-phosphatase A)
- Ccnd2 (cyclin D2)
- Zfp423 (zinc finger protein 423)
- Ctnnb1 (catenin beta 1)
- Pnkp (polynucleotide kinase 3'- phosphatase)
- Met (met proto-oncogene, receptor tyrosine kinase)
- Rpl27a (ribosomal protein L27A)
- Ebf2 (early B cell factor 2)
- Cacna2d2 (calcium channel, voltage-dependent, alpha 2/delta subunit 2)
- Thrb (thyroid hormone receptor beta)
- Gli2 (GLI-Kruppel family member GLI2)
- Pex2 (peroxisomal biogenesis factor 2)
- Ank3 (ankyrin 3, epithelial)
- Dab1 (disabled 1)
- Vldlr (very low density lipoprotein receptor)
- Ankfy1 (ankyrin repeat and FYVE domain containing 1)
- Cers1 (ceramide synthase 1)
- Lmx1a (LIM homeobox transcription factor 1 alpha)
- Lmx1b (LIM homeobox transcription factor 1 beta)
- Ube3a (ubiquitin protein ligase E3A)
- Hydin (HYDIN, axonemal central pair apparatus protein)
- Cep55 (centrosomal protein 55)
- Immt (inner membrane protein, mitochondrial)
- Svbp (small vasohibin binding protein)
- Psap (prosaposin)
- Grid2 (glutamate receptor, ionotropic, delta 2)
- Eif4h (eukaryotic translation initiation factor 4H)
- Neurod4 (neurogenic differentiation 4)
- Gas1 (growth arrest specific 1)
- Tdp1 (tyrosyl-DNA phosphodiesterase 1)
- Atoh1 (atonal bHLH transcription factor 1)
- Astn1 (astrotactin 1)
- Egfr (epidermal growth factor receptor)
- Acp2 (acid phosphatase 2, lysosomal)
- Cntn1 (contactin 1)
- Tubb2b (tubulin, beta 2B class IIB)
- Unc5c (unc-5 netrin receptor C)
- Arfgef1 (ARF guanine nucleotide exchange factor 1)
- Reln (reelin)
- Tmem67 (transmembrane protein 67)
- En2 (engrailed 2)
- Ss18l1 (SS18, nBAF chromatin remodeling complex subunit like 1)
- Pfdn5 (prefoldin 5)
- Agtpbp1 (ATP/GTP binding protein 1)
- Bicd2 (BICD cargo adaptor 2)
- Slc9a6 (solute carrier family 9 (sodium/hydrogen exchanger), member 6)
- Mthfr (methylenetetrahydrofolate reductase)
- Sun1 (Sad1 and UNC84 domain containing 1)
- Skor2 (SKI family transcriptional corepressor 2)
- Pomgnt1 (protein O-linked mannose beta 1,2-N-acetylglucosaminyltransferase)
- Chmp1a (charged multivesicular body protein 1A)
- Plxnb2 (plexin B2)
- Tubg1 (tubulin, gamma 1)
- Scn8a (sodium channel, voltage-gated, type VIII, alpha)
- Matr3 (matrin 3)
- Chd7 (chromodomain helicase DNA binding protein 7)
- Plcb4 (phospholipase C, beta 4)
- Lrp8 (low density lipoprotein receptor-related protein 8, apolipoprotein e receptor)
- Tmem176b (transmembrane protein 176B)
- Gnpat (glyceronephosphate O-acyltransferase)
- Dock3 (dedicator of cyto-kinesis 3)
- Pole4 (polymerase (DNA-directed), epsilon 4 (p12 subunit))
- Atp2b2 (ATPase, Ca++ transporting, plasma membrane 2)
- Kcnj6 (potassium inwardly-rectifying channel, subfamily J, member 6)
- Cacna1a (calcium channel, voltage-dependent, P/Q type, alpha 1A subunit)
- Disc1 (disrupted in schizophrenia 1)
- Khdrbs2 (KH domain containing, RNA binding, signal transduction associated 2)
- Foxp2 (forkhead box P2)
- Npc1 (NPC intracellular cholesterol transporter 1)
- Usp14 (ubiquitin specific peptidase 14)
- Edaradd (EDAR associated via death domain)
- Ptf1a (pancreas specific transcription factor, 1a)
- Bex3 (brain expressed X-linked 3)
- Hgs (HGF-regulated tyrosine kinase substrate)
- Sox11 (SRY (sex determining region Y)-box 11)
- Rora (RAR-related orphan receptor alpha)
- Matcap1 (microtubule associated tyrosine carboxypeptidase 1)
- Nrcam (neuronal cell adhesion molecule)
- Aifm1 (apoptosis-inducing factor, mitochondrion-associated 1)
- Myh10 (myosin, heavy polypeptide 10, non-muscle)
- Cul3 (cullin 3)
- Cit (citron)
- Inpp4a (inositol polyphosphate-4-phosphatase, type I)
- Ctnna2 (catenin alpha 2)
- Neurod2 (neurogenic differentiation 2)
- Fbxo41 (F-box protein 41)
